Organism: Caenorhabditis elegans
Source: Gene Ontology annotations
Aspect: molecular function
Evidence codes: IBA biological aspect of ancestor

Genes annotated directly (2):
- Y48A6B.3 (Putative H/ACA ribonucleoprotein complex subunit 2-like protein): enables, IBA
- garr-1 (putative H/ACA ribonucleoprotein complex subunit 1-like protein): enables, IBA

GO term: box H/ACA snoRNA binding
Binding to a box H/ACA small nucleolar RNA.
Identifier: GO:0034513
Parent terms: is a snoRNA binding
